Osteosarcoma ORPHA:668
Homo sapiens, Enrichr library Orphanet Augmented 2021

Set type: genes associated with a disease
Resource: http://www.orphadata.org/

Genes (103):
- CEP55 (centrosomal protein 55)
- DLGAP5 (DLG associated protein 5)
- FANCI (FA complementation group I)
- ERCC6L (ERCC excision repair 6 like DNA helicase)
- FBXO5 (F-box protein 5)
- MASTL (microtubule associated serine/threonine kinase like)
- CKAP2 (cytoskeleton associated protein 2)
- AURKB (aurora kinase B)
- KIF20B (kinesin family member 20B)
- PRR11 (proline rich 11)
- HELLS (helicase, lymphoid specific)
- KNTC1 (kinetochore associated 1)
- BUB1 (BUB1 mitotic checkpoint serine/threonine kinase)
- CENPK (centromere protein K)
- ZWILCH (zwilch kinetochore protein)
- CENPI (centromere protein I)
- AURKA (aurora kinase A)
- CCNA2 (cyclin A2)
- CIP2A (cellular inhibitor of PP2A)
- HMMR (hyaluronan mediated motility receptor)
- ARHGAP11A (Rho GTPase activating protein 11A)
- RRM2 (ribonucleotide reductase regulatory subunit M2)
- ESPL1 (extra spindle pole bodies like 1, separase)
- ASPM (assembly factor for spindle microtubules)
- SGO1 (shugoshin 1)
- NCAPG (non-SMC condensin I complex subunit G)
- FANCD2 (FA complementation group D2)
- MCM10 (minichromosome maintenance 10 replication initiation factor)
- EXO1 (exonuclease 1)
- MCM5 (minichromosome maintenance complex component 5)
- CHEK2 (checkpoint kinase 2)
- PTTG1 (PTTG1 regulator of sister chromatid separation, securin)
- ASF1B (anti-silencing function 1B histone chaperone)
- CDC6 (cell division cycle 6)
- NUF2 (NUF2 component of NDC80 kinetochore complex)
- EZH2 (enhancer of zeste 2 polycomb repressive complex 2 subunit)
- ESCO2 (establishment of sister chromatid cohesion N-acetyltransferase 2)
- BRCA1 (BRCA1 DNA repair associated)
- STIL (STIL centriolar assembly protein)
- DBF4 (DBF4-CDC7 kinase regulatory subunit)
- NCAPG2 (non-SMC condensin II complex subunit G2)
- TPX2 (TPX2 microtubule nucleation factor)
- SGO2 (shugoshin 2)
- RAD18 (RAD18 E3 ubiquitin protein ligase)
- RFWD3 (ring finger and WD repeat domain 3)
- CENPH (centromere protein H)
- NCAPH (non-SMC condensin I complex subunit H)
- RUMY1 (regulator of UNG2 and MKLN1 interacting yippee protein 1)
- MELK (maternal embryonic leucine zipper kinase)
- BRCA2 (BRCA2 DNA repair associated)
- BUB1B (BUB1 mitotic checkpoint serine/threonine kinase B)
- SKA3 (spindle and kinetochore associated complex subunit 3)
- RAD51 (RAD51 recombinase)
- CENPU (centromere protein U)
- CHEK1 (checkpoint kinase 1)
- CENPE (centromere protein E)
- CDCA2 (cell division cycle associated 2)
- MKI67 (marker of proliferation Ki-67)
- DTL (denticleless E3 ubiquitin protein ligase adapter)
- PLK4 (polo like kinase 4)
- KIF18A (kinesin family member 18A)
- BLM (BLM RecQ like helicase)
- RUMY2 (RUMY family member 2)
- KIF11 (kinesin family member 11)
- NEIL3 (nei like DNA glycosylase 3)
- CCNB2 (cyclin B2)
- DDIAS (DNA damage induced apoptosis suppressor)
- MAD2L1 (mitotic arrest deficient 2 like 1)
- LRR1 (leucine rich repeat protein 1)
- NUSAP1 (nucleolar and spindle associated protein 1)
- TTF2 (transcription termination factor 2)
- BORA (BORA aurora kinase A activator)
- HAUS1 (HAUS augmin like complex subunit 1)
- CKAP2L (cytoskeleton associated protein 2L)
- DIAPH3 (diaphanous related formin 3)
- TOP2A (DNA topoisomerase II alpha)
- PRIM2 (DNA primase subunit 2)
- PARPBP (PARP1 binding protein)
- HJURP (Holliday junction recognition protein)
- NDC80 (NDC80 kinetochore complex component)
- KIF23 (kinesin family member 23)
- SHCBP1 (SHC binding and spindle associated 1)
- MTFR2 (mitochondrial fission regulator 2)
- RAD51AP1 (RAD51 associated protein 1)
- CLSPN (claspin)
- HASPIN (histone H3 associated protein kinase)
- BRIP1 (BRCA1 interacting DNA helicase 1)
- GINS1 (GINS complex subunit 1)
- GTSE1 (G2 and S-phase expressed 1)
- KIF14 (kinesin family member 14)
- MYBL2 (MYB proto-oncogene like 2)
- TP53 (tumor protein p53)
- CDK2 (cyclin dependent kinase 2)
- MCM6 (minichromosome maintenance complex component 6)
- SMC4 (structural maintenance of chromosomes 4)
- TTK (TTK protein kinase)
- RFC3 (replication factor C subunit 3)
- WDHD1 (WD repeat and HMG-box DNA binding protein 1)
- WDR76 (WD repeat domain 76)
- DEPDC1B (DEP domain containing 1B)
- ORC1 (origin recognition complex subunit 1)
- RB1 (RB transcriptional corepressor 1)
- KNL1 (kinetochore scaffold 1)
